Organism: Homo sapiens
Source: ChEA3 tissue library, liver
Content: genes co-expressed with the factor in samples of this tissue

Co-expressed genes (300):
DNA2 FANCB STIL MTF2 BLM PLK4 DCLRE1B CDC7 RBL1 VRK1 TTF2 FANCI DBF4 AUNIP ZGRF1 PHF6 POLQ WDHD1 ZWILCH CIP2A ESCO2 BUB1 DHX9 MCM10 EXO1
CENPK LIN9 NUP205 TTK KIF18A MTFR2 ANKRD27 ORC1 GMPS ERI1 KNTC1 TOPBP1 KIF11 FBXO5 BORA EME1 CPAP NUP107 RAD51AP1 ZNF551 ZSCAN12 SMC2 NUP93 KIF24 KIF15
DNAJC9 KIF20B HK1 SASS6 RAD18 CDCA2 DTL RFC4 GINS3 RUMY2 SKA1 PARPBP CENPF ZNF8-ERVK3-1 CENPE EZH2 DDIAS POLA1 MIS18BP1 NDC80 RFWD3 TICRR ARHGAP11A CDC25A CEP295
TAF5 CENPI SGO2 MSH2 DNAJC6 ANAPC1 KIF14 SMC4 AC004381.6 TRIM59 NCAPH ADCY7 HAUS6 MMS22L DDX20 ASPM XPO1 HELLS HMMR NCAPG MCM7 ZNF256 AMMECR1 BRCA2 RAD51
JARID2 SUV39H2 RFC3 BRCA1 MRE11 NSD2 TGS1 NEDD1 GAPVD1 DDX52 KNL1 FAR1 ZNF416 TMPO CHEK1 CKAP2L USP24 SENP1 YOD1 NDC1 SLC7A5P1 SPECC1 WDR76 SPIN4 SHCBP1
FANCD2 HASPIN CDK1 ATP6V0A2 NEIL3 EIF4HP2 RRM1 CKAP5 ZNF543 LMNB1 SPN RUMY4 ITGA4 HLTF MCM4 NCAPD2 SYCP2L DHFRP1 RFESD DLGAP5 NCAPD3 SMC3 MCM8 FEN1 DHX15
ANKRD61 POLA2 NUP133 BRIP1 EED AGTPBP1 NPAT U2SURP HNRNPR XRCC5 USP1 CDC27 SUPT16H DIAPH3 TOP2A RP11-673E1.3 KIF23 DEPDC1 ARL4A RACGAP1 EXOSC9 AGPAT5 SF3B3 BUB3 ARHGAP19
FUBP1 KMT5A CENPP C9orf40 KIF2C SP4 DCP2 SRSF10 IQCB1 BTRC USP32P3 ZNF724 STRBP TFRC ERCC6L UBAC1 NEK2 RBBP4 STAM MTBP ST8SIA6 IARS1 ANKRD18B HJURP CCNA2
PPP1R12A PRMT3 H1-3 DNTTIP2 TAF4B NUF2 KBTBD8 MLC1 RP11-564D11.3 XK SNX18P7 HEATR1 GAD1 DNM1L RHAG INTS2 SCML2 GINS2 BUB1B MELK NCAPG2 NUSAP1 MATR3 CENPL CLSPN
HNRNPK H1-2 PISD ZNF207 EPRS1 ZIK1 PDCL HMGB2 PRC1 CENPU NUDT4B NUDT4P2 SPATA9 RP11-381E24.1 PPAT TPX2 ANK1 E2F3 NUDT21 MCM2 CDC45 MKI67 CENPQ AC064850.4 ATP11B
NUP50 TAF1B MFHAS1 CEP135 ATP7A ASIC4 MCPH1 LARS1 UBR1 POLE2 RPS3 HFM1 FKBPL RAD54L CTBP2 NBAS H2BC27P PPIP5K2 H2BC14 ZNF17 LDB1 HAUS1 UBA2 GINS4 DEK
RPSA BMP2K GDPD1 CEP57L1 SLC25A21 RUMY3 RNF144A CEP128 FIGNL1 SOFU1 CKAP2 STK26 KNSTRN PRIM1 ERFE HNRNPA1 CEP85 KLHL18 RRM2 SLC25A37 SPTA1 DPY19L2P1 DSCC1 NUP62CL ZNF850

Transcription factor: ZNF530 (zinc finger protein 530)
